Organism: Homo sapiens
Source: miEAA, miRPathDB Reactome mature

microRNAs (5):
hsa-miR-7973, hsa-miR-4477a, hsa-miR-92a-3p, hsa-miR-548b-3p, hsa-miR-206

microRNA set: MASTL Facilitates Mitotic Progression
